GO2000463 positive regulation of excitatory postsynaptic membrane potential
Homo sapiens, miEAA, miRWalk GO mature

microRNAs (41):
hsa-let-7e-5p, hsa-miR-103a-3p, hsa-mir-106a, hsa-mir-106b, hsa-miR-106b-5p, hsa-miR-107, hsa-miR-10a-5p, hsa-miR-122-5p, hsa-miR-128-3p, hsa-miR-138-5p, hsa-miR-141-3p, hsa-miR-144-3p, hsa-miR-16-5p, hsa-miR-17-5p, hsa-miR-181b-5p, hsa-miR-18a-5p, hsa-miR-193b-3p, hsa-miR-196a-5p, hsa-miR-19a-3p, hsa-miR-19b-3p, hsa-miR-20a-5p, hsa-miR-21-5p, hsa-miR-214-3p, hsa-miR-216a-5p, hsa-miR-217-5p,
hsa-miR-22-3p, hsa-miR-221-3p, hsa-miR-222-3p, hsa-miR-23a-3p, hsa-miR-23b-3p, hsa-miR-26a-5p, hsa-miR-29a-3p, hsa-miR-29b-3p, hsa-miR-335-5p, hsa-miR-375-3p, hsa-miR-378a-3p, hsa-miR-494-3p, hsa-miR-519a-3p, hsa-miR-519c-3p, hsa-miR-519d-3p, hsa-miR-93-5p
